Organism: Homo sapiens
Source: CellMarker 2.0
Tissue: Kidney
Condition: normal

Marker genes (2):
- CD163 (CD163 molecule): experiment (PMID 32117198, 34194427)
- IL10 (interleukin 10): reported as IL-10; experiment (PMID 31685310)

Cell type: M2 macrophage, Kidney
Cell Ontology: CL:0000890
Papers: Regulatory innate lymphoid cells suppress innate immunity and reduce renal ischemia/reperfusion injury. Kidney international 2019 (PMID 31685310) | Immune Cell Infiltrate in Chronic-Active Antibody-Mediated Rejection. Frontiers in immunology 2020 (PMID 32117198) | The Role of Renal Macrophage, AIM, and TGF-β1 Expression in Renal Fibrosis Progression in IgAN Patients. Frontiers in immunology 2021 (PMID 34194427)
